# FBXL19-AS1 (FBXL19 antisense RNA 1)

Organism: Homo sapiens
Source: LncTarD

Positively regulated targets (6):
- PIN1 (peptidylprolyl cis/trans isomerase, NIMA-interacting 1): Cervical cancer, ceRNA(miR-193a-5p), cell growth(+);cell migration(+);cell invasion(+); PMID 33116834
- Cyclin D1: Hepatocellular carcinoma, cell proliferation(+);cell migration(+);cell invasion(+); PMID 33164374
- RAF1 (Raf-1 proto-oncogene, serine/threonine kinase): Lung cancer, ceRNA(miR-431-5p), cell proliferation(+);cell migration(+);cell invasion(+);angiogenesis(+); PMID 30610161
- MMP9 (matrix metallopeptidase 9): Hepatocellular carcinoma, cell proliferation(+);cell migration(+);cell invasion(+); PMID 33164374
- FOXM1 (forkhead box M1): Breast cancer, ceRNA(miR-876-5p), cell proliferation(+);apoptosis process(-);cell growth(+); PMID 31696201
- MMP2 (matrix metallopeptidase 2): Hepatocellular carcinoma, cell proliferation(+);cell migration(+);cell invasion(+); PMID 33164374

Negatively regulated targets (5):
- CDKN1A (cyclin dependent kinase inhibitor 1A): Hepatocellular carcinoma, cell proliferation(+);cell migration(+);cell invasion(+); PMID 33164374
- miR-203a-3p: Lung adenocarcinoma, sponge, cell proliferation(+);cell metastasis(+); PMID 31566718
- miR-342-3p: Hepatocellular carcinoma, sponge, cell proliferation(+);cell migration(+);cell invasion(+); PMID 33164374
- MIR203A (microRNA 203a): Colorectal cancer, sponge, oncogenic role(+); PMID 28479250
- MIR718 (microRNA 718): Breast cancer, sponge, cell proliferation(+);cell invasion(+);epithelial to mesenchymal transition(+);tumor growth(+); PMID 30886065
